microRNA set: NONHSAG028707
Species: Homo sapiens
Database: miEAA, NPInter mature

microRNAs (20):
- hsa-miR-320c
- hsa-miR-212-5p
- hsa-miR-431-5p
- hsa-miR-744-3p
- hsa-miR-132-3p
- hsa-miR-582-3p
- hsa-miR-590-3p
- hsa-miR-532-3p
- hsa-miR-551a
- hsa-miR-377-3p
- hsa-miR-381-3p
- hsa-miR-340-5p
- hsa-miR-320d
- hsa-miR-551b-5p
- hsa-miR-300
- hsa-miR-4429
- hsa-miR-410-3p
- hsa-miR-205-5p
- hsa-miR-1197
- hsa-miR-320b
